Disease: hypertrophic cardiomyopathy 12
Species: Drosophila melanogaster
Database: Alliance of Genome Resources disease annotations
Description: A familial hypertrophic cardiomyopathy that has material basis in heterozygous mutation in the CSRP3 gene on chromosome 11p15.
Identifier: DOID:0110318
Synonyms: cardiomyopathy familial hypertrophic 12; CMH12
Parent terms: is a familial hypertrophic cardiomyopathy
Evidence codes: IEA electronic annotation

Associated genes (1):
- Mlp84B (Muscle LIM protein at 84B): implicated via orthology, IEA based on CSRP3 (Hsa), Csrp3 (Mmu)
